# dioxygenase

Organism: Homo sapiens
Source: Harmonizome dataset GeneRIF Biological Term Annotations
Set type: biological term
Association: gene-biological term associations from literature-supported statements describing functions of genes
Measurement: association by literature curation

Genes (21):
ADRB2, ALOXE3, BCO1, CDO1, CYB5A, CYGB, EGLN3, ETHE1, EZH2, FTO, IDO1, IDO2, IREB2, JMJD6, SDHA, SDHB, SDHC, TDO2, TET2, VHL, ZFP36
